# Facial weakness

Organism: Homo sapiens
Source: Enrichr library PheWeb 2019
Set type: genes mapped to variants associated with a trait
Resource: http://pheweb.sph.umich.edu/

Genes (15):
ACSL1, AJAP1, AK9, BTRC, CCBE1, FBXW4, FIG4, MYOZ2, PPIL6, PRKD1, RNLS, SLCO3A1, TAFA1, WIPF3, ZFP1
